Organism: Homo sapiens
Source: miEAA, NPInter mature

microRNAs (9):
hsa-miR-422a, hsa-miR-876-5p, hsa-miR-140-3p, hsa-miR-3167, hsa-miR-182-3p, hsa-miR-485-3p, hsa-miR-378c, hsa-miR-409-5p, hsa-miR-539-3p

microRNA set: HNRNPH3P1
